Organism: Homo sapiens
Source: Probes & Drugs

Targets (8):
- CHRNA4 (cholinergic receptor nicotinic alpha 4 subunit): biochemical pActivity 6.04
- CYP2C19 (cytochrome P450 family 2 subfamily C member 19): biochemical pActivity 5.3
- CHRNB2 (cholinergic receptor nicotinic beta 2 subunit): biochemical pActivity 6.04
- CYP2C9 (cytochrome P450 family 2 subfamily C member 9): biochemical pActivity 5.1
- CHRNA7 (cholinergic receptor nicotinic alpha 7 subunit): biochemical pActivity 5.43
- CYP2D6 (cytochrome P450 family 2 subfamily D member 6 (gene/pseudogene)): biochemical pActivity 4.9
- KMT2A (lysine methyltransferase 2A): biochemical pActivity 4.4
- MEN1 (menin 1): biochemical pActivity 4.4

Compound: PD045671
